Gene list: Hereditary fructose intolerance ORPHA:469
Species: Homo sapiens
Database: Enrichr library Orphanet Augmented 2021
Set type: genes associated with a disease
Resource: http://www.orphadata.org/

Genes (101):
- A1CF (APOBEC1 complementation factor)
- AADAC (arylacetamide deacetylase)
- ABCG5 (ATP binding cassette subfamily G member 5)
- ABCG8 (ATP binding cassette subfamily G member 8)
- ACOT12 (acyl-CoA thioesterase 12)
- ADGRG7 (adhesion G protein-coupled receptor G7)
- ADH1A (alcohol dehydrogenase 1A (class I), alpha polypeptide)
- ADH1C (alcohol dehydrogenase 1C (class I), gamma polypeptide)
- ADH6 (alcohol dehydrogenase 6 (class V))
- AFM (afamin)
- AGXT2 (alanine--glyoxylate aminotransferase 2)
- AKR1C4 (aldo-keto reductase family 1 member C4)
- AKR7A3 (aldo-keto reductase family 7 member A3)
- ALB (albumin)
- ALDOB (aldolase, fructose-bisphosphate B)
- APCS (amyloid P component, serum)
- APOA1 (apolipoprotein A1)
- APOA4 (apolipoprotein A4)
- APOB (apolipoprotein B)
- APOC3 (apolipoprotein C3)
- C3orf85 (chromosome 3 open reading frame 85)
- C6 (complement C6)
- C8A (complement C8 alpha chain)
- C8B (complement C8 beta chain)
- CDHR2 (cadherin related family member 2)
- CDHR5 (cadherin related family member 5)
- CFHR2 (complement factor H related 2)
- CFHR5 (complement factor H related 5)
- CLDN2 (claudin 2)
- CLRN3 (clarin 3)
- CREB3L3 (cAMP responsive element binding protein 3 like 3)
- CRP (C-reactive protein)
- CYP2C18 (cytochrome P450 family 2 subfamily C member 18)
- CYP2C19 (cytochrome P450 family 2 subfamily C member 19)
- CYP2C8 (cytochrome P450 family 2 subfamily C member 8)
- CYP2C9 (cytochrome P450 family 2 subfamily C member 9)
- CYP3A4 (cytochrome P450 family 3 subfamily A member 4)
- CYP3A7 (cytochrome P450 family 3 subfamily A member 7)
- CYP4F2 (cytochrome P450 family 4 subfamily F member 2)
- DAO (D-amino acid oxidase)
- DDC (dopa decarboxylase)
- ENPP7 (ectonucleotide pyrophosphatase/phosphodiesterase 7)
- F11 (coagulation factor XI)
- F13B (coagulation factor XIII B chain)
- F9 (coagulation factor IX)
- FABP1 (fatty acid binding protein 1)
- FGA (fibrinogen alpha chain)
- G6PC1 (glucose-6-phosphatase catalytic subunit 1)
- GBA3 (glucosylceramidase beta 3 (gene/pseudogene))
- GC (GC vitamin D binding protein)
- GIPC2 (GIPC PDZ domain containing family member 2)
- GJB1 (gap junction protein beta 1)
- GSTA1 (glutathione S-transferase alpha 1)
- GSTA2 (glutathione S-transferase alpha 2)
- GUCA2B (guanylate cyclase activator 2B)
- HABP2 (hyaluronan binding protein 2)
- HAO1 (hydroxyacid oxidase 1)
- HAO2 (hydroxyacid oxidase 2)
- HMGCS2 (3-hydroxy-3-methylglutaryl-CoA synthase 2)
- HNF1A (HNF1 homeobox A)
- HNF4A (hepatocyte nuclear factor 4 alpha)
- KNG1 (kininogen 1)
- LGALS4 (galectin 4)
- MOGAT2 (monoacylglycerol O-acyltransferase 2)
- MTND4P20 (MT-ND4 pseudogene 20)
- MTTP (microsomal triglyceride transfer protein)
- NAT2 (N-acetyltransferase 2)
- NAT8 (N-acetyltransferase 8 (putative))
- NR0B2 (nuclear receptor subfamily 0 group B member 2)
- NR1H4 (nuclear receptor subfamily 1 group H member 4)
- NR1I2 (nuclear receptor subfamily 1 group I member 2)
- OIT3 (oncoprotein induced transcript 3)
- OTC (ornithine transcarbamylase)
- PBLD (phenazine biosynthesis like protein domain containing)
- PCK1 (phosphoenolpyruvate carboxykinase 1)
- PLA2G12B (phospholipase A2 group XIIB)
- PRAP1 (proline rich acidic protein 1)
- PRODH2 (proline dehydrogenase 2)
- RNF186 (ring finger protein 186)
- SERPINA4 (serpin family A member 4)
- SERPINA7 (serpin family A member 7)
- SGK2 (serum/glucocorticoid regulated kinase 2)
- SLC13A2 (solute carrier family 13 member 2)
- SLC17A1 (solute carrier family 17 member 1)
- SLC17A2 (solute carrier family 17 member 2)
- SLC17A4 (solute carrier family 17 member 4)
- SLC22A7 (solute carrier family 22 member 7)
- SLC25A47 (solute carrier family 25 member 47)
- SLC28A1 (solute carrier family 28 member 1)
- SLC2A2 (solute carrier family 2 member 2)
- SLC39A5 (solute carrier family 39 member 5)
- SLC7A9 (solute carrier family 7 member 9)
- SMLR1 (small leucine rich protein 1)
- TM4SF4 (transmembrane 4 L six family member 4)
- TM4SF5 (transmembrane 4 L six family member 5)
- TMEM82 (transmembrane protein 82)
- TTR (transthyretin)
- UGT1A4 (UDP glucuronosyltransferase family 1 member A4)
- UGT1A9 (UDP glucuronosyltransferase family 1 member A9)
- UGT2A3 (UDP glucuronosyltransferase family 2 member A3)
- UGT2B7 (UDP glucuronosyltransferase family 2 member B7)
